# uroporphyrin-III C-methyltransferase activity

Organism: Aspergillus nidulans FGSC A4
Source: Gene Ontology annotations
Aspect: molecular function
Evidence codes: IBA biological aspect of ancestor; IEA electronic annotation

Catalysis of the reaction: uroporphyrinogen III + 2 S-adenosyl-L-methionine = precorrin-2 + 2 S-adenosyl-L-homocysteine + H+.

Genes annotated directly (1):
- ANIA_04774 (uroporphyrinogen-III C-methyltransferase): enables, IBA; IEA

Identifier: GO:0004851
Parent terms: is a C-methyltransferase activity; is a S-adenosylmethionine-dependent methyltransferase activity
